# USP3

Organism: Homo sapiens
Source: miEAA, miRTarBase mature

microRNAs (21):
hsa-miR-106b-5p hsa-miR-10b-5p hsa-miR-15a-5p hsa-miR-15b-5p hsa-miR-16-5p hsa-miR-17-5p hsa-miR-18a-3p hsa-miR-195-5p hsa-miR-202-5p hsa-miR-20a-5p hsa-miR-20b-5p hsa-miR-26a-5p hsa-miR-26b-5p hsa-miR-337-3p hsa-miR-3667-3p hsa-miR-4279 hsa-miR-519d-3p hsa-miR-670-3p hsa-miR-6734-3p hsa-miR-93-5p hsa-miR-98-5p
